Disease: toxic shock syndrome
Species: Rattus norvegicus
Database: Alliance of Genome Resources disease annotations
Description: A commensal bacterial infectious disease that results in infection, has material basis in Streptococcus pyogenes or has material basis in Staphylococcus aureus, which produce toxins that are absorbed systemically and produce the systemic manifestations. The infection has symptom fever, has symptom rash, has symptom hypotension, has symptom multiorgan failure, has symptom desquamation, has symptom vomiting, has symptom diarrhea, has symptom headache, and has symptom nonfocal neurologic abnormalities.
Identifier: DOID:14115
Synonyms: toxic shock; toxic shock syndromes; TSS
Parent terms: is a commensal bacterial infectious disease; is a Sepsis
Evidence codes: IDA direct assay; IEA electronic annotation; IEP expression pattern; IMP mutant phenotype

Associated genes (46):
- A2m (alpha-2-macroglobulin): implicated, IDA PMID:2424486
- Ace (angiotensin I converting enzyme): implicated via orthology, IEA based on ACE (Hsa)
- Adm (adrenomedullin): implicated, IMP PMID:17766482; IDA PMID:17318497
- Adrb2 (adrenoceptor beta 2): implicated via orthology, IEA based on ADRB2 (Hsa)
- Cckbr (cholecystokinin B receptor): marker, IEP PMID:15948246
- Ccl12 (C-C motif chemokine ligand 12): marker via orthology, IEA based on CCL2 (Hsa)
- Ccl2 (C-C motif chemokine ligand 2): marker via orthology, IEA based on CCL2 (Hsa)
- Cd274 (CD274 molecule): marker via orthology, IEA based on CD274 (Hsa)
- Elane (elastase, neutrophil expressed): implicated, IMP PMID:18323746
- Eno2 (enolase 2): marker, IEP PMID:17083782
- F2 (coagulation factor II, thrombin): marker via orthology, IEA based on F2 (Hsa)
- Grk2 (G protein-coupled receptor kinase 2): marker via orthology, IEA based on GRK2 (Hsa)
- Hmox1 (heme oxygenase 1): implicated, IDA PMID:18208666
- Hspa1b (heat shock protein family A (Hsp70) member 1B): implicated via orthology, IEA based on HSPA1B (Hsa)
- Ido1 (indoleamine 2,3-dioxygenase 1): marker via orthology, IEA based on IDO1 (Hsa)
- Ifng (interferon gamma): marker via orthology, IEA based on IFNG (Hsa)
- Il10 (interleukin 10): implicated via orthology, IEA based on IL10 (Hsa)
- Il19 (interleukin 19): marker via orthology, IEA based on IL19 (Hsa)
- Il1rn (interleukin 1 receptor antagonist): implicated via orthology, IEA based on IL1RN (Hsa)
- Mbl2 (mannose binding lectin 2): implicated via orthology, IEA based on MBL2 (Hsa)
- Mc2r (melanocortin 2 receptor): marker, IEP PMID:2822467
- Mif (macrophage migration inhibitory factor): implicated, IMP PMID:17381395; IDA PMID:17565848
- Mir155 (microRNA 155): marker via orthology, IEA based on MIR155 (Hsa)
- Mir494 (microRNA 494): marker via orthology, IEA based on MIR494 (Hsa)
- mt-Nd1 (NADH dehydrogenase 1, mitochondrial): implicated via orthology, IEA based on MT-ND1 (Hsa)
- Nfkbia (NFKB inhibitor alpha): marker, IEP PMID:11961112
- Nos2 (nitric oxide synthase 2): implicated, IDA PMID:16601845
- Nppc (natriuretic peptide C): marker via orthology, IEA based on NPPC (Hsa)
- Pdcd1 (programmed cell death 1): marker via orthology, IEA based on PDCD1 (Hsa)
- Proc (protein C, inactivator of coagulation factors Va and VIIIa): implicated via orthology, IEA based on PROC (Hsa)
- Ptx3 (pentraxin 3): marker via orthology, IEA based on PTX3 (Hsa)
- Ren (renin): marker via orthology, IEA based on REN (Hsa)
- RT1-Da (RT1 class II, locus Da): marker via orthology, IEA based on HLA-DRA (Hsa)
- RT1-Db1 (RT1 class II, locus Db1): marker via orthology, IEA based on HLA-DRB1 (Hsa)
- RT1-Db2 (RT1 class II, locus Db2): marker via orthology, IEA based on HLA-DRB1 (Hsa)
- Sell (selectin L): marker, IEP PMID:19375498
- Serpinc1 (serpin family C member 1): implicated via orthology, IEA based on SERPINC1 (Hsa)
- Serpine1 (serpin family E member 1): implicated via orthology, IEA based on SERPINE1 (Hsa)
- Serpinf1 (serpin family F member 1): marker via orthology, IEA based on SERPINF1 (Hsa)
- Serping1 (serpin family G member 1): implicated via orthology, IEA based on SERPING1 (Hsa)
- Sftpb (surfactant protein B): implicated via orthology, IEA based on SFTPB (Hsa)
- Tbxa2r (thromboxane A2 receptor): implicated, IMP PMID:7816742
- Tfpi (tissue factor pathway inhibitor): implicated via orthology, IEA based on TFPI (Hsa)
- Thpol1 (thrombopoietin like 1): marker via orthology, IEA based on THPO (Hsa)
- Tnf (tumor necrosis factor): marker, IEP PMID:2213560; IEP PMID:12622907
- Trem1 (triggering receptor expressed on myeloid cells 1): marker via orthology, IEA based on TREM1 (Hsa)
